GO term: tight junction assembly
Species: Homo sapiens
Database: Gene Ontology annotations
Description: A cellular process that results in the aggregation, arrangement and bonding together of a set of components to form a tight junction. A tight junction seals cells together in an epithelium in a way that prevents even small molecules from leaking from one side of the sheet to the other.
Identifier: GO:0120192
Synonyms: occluding cell junction assembly; occluding junction assembly
Parent terms: is a cell-cell junction assembly; is a tight junction organization
Child terms with annotated genes: bicellular tight junction assembly (29); tricellular tight junction assembly (2)
Aspect: biological process
Evidence codes: IBA biological aspect of ancestor; IDA direct assay; IEA electronic annotation; IMP mutant phenotype; ISS sequence or structural similarity

Genes annotated directly (8):
- CLDN5 (claudin 5): involved in, ISS; IBA; IEA
- CLDN11 (claudin 11): involved in, IDA PMID:30734065; IBA
- MPDZ (multiple PDZ domain crumbs cell polarity complex component): involved in, IBA
- DSG3 (desmoglein 3): involved in, IMP PMID:31835537
- ACTG1 (actin gamma 1): involved in, IMP (occurs in intestinal epithelial cell) PMID:22855531
- CLDN18 (claudin 18): involved in, IBA
- EPHB2 (EPH receptor B2): involved in, IEA
- PATJ (PATJ crumbs cell polarity complex component): involved in, ISS; IBA

Shown not to apply (1):
- CLDN12 (claudin 12): involved in, ISS

Further genes annotated to more specific terms (31):
- AFDN (afadin, adherens junction formation factor)
- APC (APC regulator of Wnt signaling pathway)
- ARL2 (ARF like GTPase 2)
- CDH5 (cadherin 5)
- CLDN1 (claudin 1)
- CLDN3 (claudin 3)
- CLDN6 (claudin 6)
- CLDN9 (claudin 9)
- DLG1 (discs large MAGUK scaffold protein 1)
- ECT2 (epithelial cell transforming 2)
- ESAM (endothelial cell adhesion molecule)
- FRMPD2 (FERM and PDZ domain containing 2)
- GRHL2 (grainyhead like transcription factor 2)
- ILDR1 (immunoglobulin like domain containing receptor 1)
- LSR (lipolysis stimulated lipoprotein receptor)
- MARVELD2 (MARVEL domain containing 2)
- MARVELD3 (MARVEL domain containing 3)
- MICALL2 (MICAL like 2)
- MPP7 (MAGUK p55 scaffold protein 7)
- OCEL1 (occludin/ELL domain containing 1)
- OCLN (occludin)
- PAK2 (p21 (RAC1) activated kinase 2)
- PARD3 (par-3 family cell polarity regulator)
- PDCD6IP (programmed cell death 6 interacting protein)
- PECAM1 (platelet and endothelial cell adhesion molecule 1)
- POF1B (POF1B actin binding protein)
- RAB13 (RAB13, member RAS oncogene family)
- RAMP2 (receptor activity modifying protein 2)
- SLC39A9 (solute carrier family 39 member 9)
- STRN (striatin)
- TBCD (tubulin folding cofactor D)
